creatine transmembrane transport
Homo sapiens, Gene Ontology annotations

The directed movement of creatine across a membrane.

Identifier: GO:0015881
Parent terms: is a monocarboxylic acid transport; is a modified amino acid transport; is a carboxylic acid transmembrane transport
Aspect: biological process
Evidence codes: IBA biological aspect of ancestor; IDA direct assay; IEA electronic annotation; IMP mutant phenotype; ISS sequence or structural similarity; NAS non-traceable author statement

Genes annotated directly (5):
- A0AAG2SWV4: involved in, IEA
- SLC16A12 (solute carrier family 16 member 12): involved in, IDA PMID:23578822; IDA (has target start location external side of plasma membrane; has target end location cytoplasmic side of plasma membrane) PMID:29088427; IDA PMID:31784090; IBA; 1 more
- SLC16A9 (solute carrier family 16 member 9): involved in, IDA PMID:31784090; IEA
- SLC6A13 (solute carrier family 6 member 13): involved in, ISS (has target start location external side of plasma membrane; has target end location cytoplasmic side of plasma membrane)
- SLC6A8 (solute carrier family 6 member 8): involved in, IMP PMID:25861866; NAS PMID:8661037
